# abnormal cerebellum anterior vermis morphology

Organism: Mus musculus (genes given as human orthologs)
Source: Harmonizome dataset MPO Gene-Phenotype Associations
Set type: phenotype
Association: gene-phenotype associations from phenotyping studies of knockout mice
Measurement: association by various assays depending on phenotype

any structural anomaly of the anterior portion of the narrow middle zone between the two hemispheres of the cerebellum that is located anterior to the primary fissure (Mammalian Phenotype Ontology, MP_0000867)

Genes (9):
EBF2, MSX2, FOXB1, GABRB3, FGF17, EN1, NPC1, WNT1, MID1

Link: http://www.informatics.jax.org/searches/Phat.cgi?id=MP:0000867
